Signature: Lymphoma_Huynh08_25genes
Species: Homo sapiens
Database: GeneSigDB
Description: Table II. EASE group: Chromosome 6; 25 genes over-represented (score: p=0.01254) and 14 located on 6p22-21.3  suggesting that this chromosomal region is over-expressed in gastric MALT lymphomas n=25; Ease score: p¬0.01254.
Chromosome 6 was over-represented with 25 genes. 14 out of 25 were located on 6p22-21.3  indicating that this chromosomal region could
be amplified in gastric MALT lymphomas. 6 HLA class II genes were over-represented on 6p21.3
Tissue: Lymphoma
Study organism: Human
Platform: Custom cDNA Array
Source paper: PMID 18464117, Table21

Genes (21):
- CD83 (CD83 molecule)
- DSE (dermatan sulfate epimerase)
- GPSM3 (G protein signaling modulator 3)
- GSTA4 (glutathione S-transferase alpha 4)
- HLA-DPA1 (major histocompatibility complex, class II, DP alpha 1)
- HLA-DPB1 (major histocompatibility complex, class II, DP beta 1)
- HLA-DQA1 (major histocompatibility complex, class II, DQ alpha 1)
- HLA-DQB1 (major histocompatibility complex, class II, DQ beta 1)
- HLA-DRB1 (major histocompatibility complex, class II, DR beta 1)
- LST1 (leukocyte specific transcript 1)
- LTB (lymphotoxin beta)
- MAP3K7 (mitogen-activated protein kinase kinase kinase 7)
- MTRES1 (mitochondrial transcription rescue factor 1)
- NUP153 (nucleoporin 153)
- PRSS16 (serine protease 16)
- RGL2 (ral guanine nucleotide dissociation stimulator like 2)
- SERPINB9 (serpin family B member 9)
- TRAF3IP2 (TRAF3 interacting protein 2)
- UBD (ubiquitin like modifier D)
- VPS52 (VPS52 subunit of GARP complex)
- ZUP1 (zinc finger containing ubiquitin peptidase 1)
